Organism: Homo sapiens
Source: Harmonizome dataset dbGAP Gene-Trait Associations
Set type: trait
Association: gene-trait associations curated from genetic association studies
Measurement: genetic association by data aggregation from genome-wide association and other genetic association studies

Genes (3):
DNAH11 ULK4 DTNB

Gene list: Multiple Myeloma
A bone marrow-based plasma cell neoplasm characterized by a serum monoclonal protein and skeletal destruction with osteolytic lesions, pathological fractures, bone pain, hypercalcemia, and anemia. Clinical variants include non-secretory myeloma, smoldering myeloma, indolent myeloma, and plasma cell leukemia. (WHO, 2001). A myeloma that is located_in the plasma cells in bone marrow.|A malignancy of mature PLASMA CELLS engaging in monoclonal immunoglobulin production. It is characterized by hyperglobulinemia, excess Bence-Jones proteins (free monoclonal IMMUNOGLOBULIN LIGHT CHAINS) in the urine, skeletal destruction, bone pain, and fractures. Other features include ANEMIA; HYPERCALCEMIA; and RENAL INSUFFICIENCY. (Experimental Factor Ontology, EFO_0001378)
